Organism: Arabidopsis thaliana
Source: Gene Ontology annotations
Aspect: molecular function
Evidence codes: IEA electronic annotation

Genes annotated directly (2):
- AT4G39670: enables, IEA
- ACD11: enables, IEA

Further genes annotated to more specific terms (5):
AT5G05710 GLTP1 GLTP2 GLTP3 PH1

GO term: sphingolipid transfer activity
Removes a sphingolipid from a membrane or a monolayer lipid particle, transports it through the aqueous phase while protected in a hydrophobic pocket, and brings it to an acceptor membrane or lipid particle.
Identifier: GO:0120016
Parent terms: is a lipid transfer activity
Child terms with annotated genes: ceramide transfer activity (7); sphingomyelin transfer activity (1)
